ZNF444 (zinc finger protein 444)
Homo sapiens, TransmiR v3, ChIP-seq

Level 1: binding at a predicted promoter (46):
hsa-mir-4503 hsa-mir-4642 hsa-mir-6724-3 hsa-mir-6724-1 hsa-mir-10395 hsa-mir-1302-3 hsa-mir-3648-1 hsa-mir-10397 hsa-mir-23a hsa-mir-609 hsa-mir-3978 hsa-mir-9-3 hsa-mir-29c hsa-mir-6529 hsa-mir-6846 hsa-mir-4690 hsa-mir-615 hsa-mir-612 hsa-mir-12136 hsa-mir-1469 hsa-mir-4737 hsa-mir-6798 hsa-mir-3680-2 hsa-mir-3928 hsa-mir-548e
hsa-mir-4756 hsa-mir-652 hsa-mir-29b-2 hsa-mir-6784 hsa-mir-6859-2 hsa-mir-1302-10 hsa-mir-10399 hsa-mir-3132 hsa-mir-27a hsa-mir-4660 hsa-mir-5194 hsa-mir-8075 hsa-mir-6883 hsa-mir-5188 hsa-mir-4638 hsa-mir-24-2 hsa-mir-548s hsa-mir-6787 hsa-mir-10401 hsa-mir-4773-2 hsa-mir-1302-5

Level 2: binding at a promoter supported by high-throughput data (45):
hsa-let-7e, hsa-mir-125a, hsa-mir-1288, hsa-mir-1303, hsa-mir-21, hsa-mir-3115, hsa-mir-3121, hsa-mir-3153, hsa-mir-3160-1, hsa-mir-3173, hsa-mir-3656, hsa-mir-4295, hsa-mir-4512, hsa-mir-4721, hsa-mir-4762, hsa-mir-4784, hsa-mir-5001, hsa-mir-5006, hsa-mir-5009, hsa-mir-5089, hsa-mir-5094, hsa-mir-548a-3, hsa-mir-548aw, hsa-mir-548d-1, hsa-mir-548k,
hsa-mir-5697, hsa-mir-600, hsa-mir-6125, hsa-mir-614, hsa-mir-632, hsa-mir-636, hsa-mir-6505, hsa-mir-6759, hsa-mir-6806, hsa-mir-6822, hsa-mir-6825, hsa-mir-6847, hsa-mir-6859-3, hsa-mir-6877, hsa-mir-6878, hsa-mir-7-1, hsa-mir-7976, hsa-mir-8077, hsa-mir-877, hsa-mir-99b
